# GO0001894 tissue homeostasis

Organism: Homo sapiens
Source: miEAA, miRWalk GO mature

microRNAs (38):
hsa-let-7b-5p hsa-miR-1-3p hsa-miR-101-3p hsa-miR-106a-5p hsa-miR-106b-5p hsa-miR-124-3p hsa-miR-125a-5p hsa-miR-125b-5p hsa-miR-130b-3p hsa-miR-142-3p hsa-miR-145-5p hsa-miR-149-5p hsa-miR-17-5p hsa-miR-183-5p hsa-miR-186-5p hsa-miR-1914-3p hsa-miR-192-5p hsa-miR-193b-3p hsa-miR-199a-5p hsa-miR-215-5p hsa-miR-222-3p hsa-miR-224-5p hsa-miR-24-3p hsa-miR-25-3p hsa-miR-29a-3p
hsa-miR-29b-3p hsa-miR-324-3p hsa-miR-335-5p hsa-miR-339-5p hsa-miR-375-3p hsa-miR-615-3p hsa-miR-760 hsa-miR-769-5p hsa-miR-9-3p hsa-miR-9-5p hsa-miR-92a-3p hsa-miR-93-5p hsa-miR-98-5p
